# KREMEN2

Organism: Homo sapiens
Source: miEAA, miRTarBase mature

microRNAs (2):
hsa-miR-26b-5p hsa-miR-29a-3p
